# serine import into mitochondrion

Organism: Rattus norvegicus
Source: Gene Ontology annotations
Aspect: biological process
Evidence codes: IBA biological aspect of ancestor; ISO sequence orthology; ISS sequence or structural similarity

The process in which serine is transported from the cytosol into the mitochondrial matrix.

Genes annotated directly (3):
- Sfxn2 (sideroflexin 2): involved in, IBA
- Sfxn3 (sideroflexin 3): involved in, ISS; IBA; ISO
- Sfxn1 (sideroflexin 1): involved in, ISS; IBA; ISO

Identifier: GO:0140300
Parent terms: is a amino acid transmembrane transport; is a serine transport; is a import into the mitochondrion; is a carboxylic acid transmembrane transport
